# Foveal atrophy

Organism: Homo sapiens
Source: Human Phenotype Ontology gene annotations

A nonspecific term denoting wasting, especially as a result of degeneration, of the retinal pigment epithelium (RPE) and neurosensory retinal cells in the fovea.

Genes with this phenotype in their diseases (3):
- RPGRIP1 (RPGR interacting protein 1): Leber congenital amaurosis 6 (OMIM:613826, 1/1)
- CLN3 (CLN3 lysosomal/endosomal transmembrane protein, battenin): retinitis pigmentosa 101 (OMIM:621548, 1/1)
- RAB28 (RAB28, member RAS oncogene family): cone-rod dystrophy 18 (OMIM:615374, 1/5)

Identifier: HP:0025010
Parent terms: is a Abnormal foveal morphology
